# negative regulation of inflammatory response to antigenic stimulus (GO:0002862)

Organism: Mus musculus
Source: miEAA, GO Annotations indirect mature

microRNAs (8):
mmu-miR-148a-3p mmu-miR-425-5p mmu-miR-149-5p mmu-miR-7b-5p mmu-miR-324-3p mmu-miR-673-5p mmu-miR-181a-5p mmu-miR-34a-5p
